Transcription factor: SIX3 (SIX homeobox 3)
Species: Homo sapiens
Database: ChEA3 tissue library, endocrine glands
Content: genes co-expressed with the factor in samples of this tissue

Co-expressed genes (300):
PTGR3 NEUROD2 PRRT2 SCIN ARID3A ZNF333 MRPS23 RP11-628J14.1 NEUROD1 SOX11 LCMT2 LRRC69 PPM1N DAAM1 NOVA1 NMD3 INPP5F PLAG1 KLLN CRB1 GPM6A NKX3-1 RNF152 DPP6 DCD
ZNF280B MED19 HS3ST1 MSR1 KCNJ3 DNMT3A PDGFA PPM1K B3GNT7 AC006509.7 LPAR4 ZNF688 SHOX CLDN11 RP11-154D6.2 ME2 CTD-2521M24.4 PLEKHA3 ZC3H8 UBE2D4 MIX23 SCYL3 METTL2A CDIN1 RP11-93O17.2
SEZ6 CARMIL1 TNFSF13B GFOD1 HEPACAM NPM1P40 SLC24A2 PAN3 RP11-179A10.2 LRTM1 MTHFD2P1 ANKS1B MIXL1 SLC60A2P1 ZNF3 C5orf63 CACNA1A ZNF302 PHACTR1 PCDHB1 ZNG1E RPSAP48 SHH PAQR8 NCALD
RP11-113I24.1 C16orf54 FANCD2 EFR3B SLC13A5 RAB12 ZNF26 MARVELD3 NABP1 BTN3A2 USP8 GABRA3 PGBD4 TRIM41 FAM76A SCLY MORC2 AMER2 GBP1P1 XPNPEP3 GABBR2 APOBEC3D MTND4LP30 RP11-354K4.1 EMP2
ERCC4 SLC25A48 CPB1 ABHD18 GMFB FAM124A ADD2 LRRK1 AC004953.1 NDUFV3 TIMM50 ZNF419 ANKRD1 RPS6KA6 USP27X MAST3 DCUN1D3 HNRNPA1P54 MYO15A TTC39C RP5-928E24.4 MARVELD2 VLDLR RHOXF2B RASGEF1B
KAT7 ABC12-47043100G14.2 ABC8-43014700C16.1 ABHD17AP7 AC005042.1 AC005626.3 AC005794.1 AC006070.12 AC006133.3 AC006160.8 AC006328.1 AC006335.10 AC006335.6 AC006366.3 AC006390.4 AC006445.1 AC006499.9 AC006989.2 AC007115.3 AC007322.1 AC007322.5 AC007322.7 AC007742.3 AC007967.2 AC007967.4
AC008622.1 AC008641.1 AC008834.2 AC009121.1 LINC03052 AC009491.2 AC009892.2 AC009947.2 AC009963.4 AC009969.1 AC010086.5 AC010141.6 AC010141.8 AC010154.2 AC010492.4 AC010518.2 AC010518.3 AC011380.1 AC012005.2 AC012306.2 AC012363.1 AC015818.6 AC016734.1 AC017019.1 AC018902.1
AC022210.1 AC026449.1 AC055866.1 AC063956.1 AC063956.2 AC069499.1 AC073130.2 AC078974.2 AC087499.8 AC087651.1 AC087651.2 AC091304.1 AC092601.1 AC092628.3 AC097463.2 AC098784.1 AC103563.6 AC104581.1 AC105009.1 AC114755.2 AC126407.1 AC127391.3 AC133104.2 AC137675.1 AF196972.10
AF228730.5 AF254982.2 AL049872.1 AL133475.1 AL135842.1 AL138751.1 AL158839.1 AL162426.1 AL353997.11 AL356135.1 AL645922.1 AP000457.2 AP000567.27 AP001506.1 AP001888.1 AP006294.2 BPY2 BPY2B BPY2C BPY2DP BTG4P1 BX682235.1 CCND3P2 CDRT15P2 CDY10P
CDY15P CDY17P CDY18P CDY19P CDY1B CDY20P CDY22P CDY2B CDY3P CDY5P CDY8P CDY9P CH17-184J24.2 CH17-184J24.3 CH17-184J24.4 CH17-184J24.5 CH17-220P3.1 CH17-220P3.2 CH17-220P3.3 CH17-223I5.10 CH17-223I5.7 COL11A2P1 COX5BP8 CR753845.1 CR759815.1
CR847794.1 CRIP1P1 CRYGGP CST12P CST2P1 CST9LP1 CT476828.1 CT476828.10 CT476828.12 CT476828.13 CT476828.14 CT476828.15 CT476828.16 CT476828.17 CT476828.18 CT476828.19 CT476828.2 CT476828.23 CT476828.24 CT476828.25 CT476828.3 CT476828.4 CT476828.6 CT476828.7 CT476828.8
CT476828.9 CT47A10 CT47A2 CT47A3 CT47A4 CT47A5 CT47A8 CT47A9 CTB-23I7.2 CTC-258N23.3 CTC-394G3.2 CTC-550B14.10 CTD-2031P19.4 CTD-2054H24.1 CTD-2057D4.2 CTD-2060F24.1 CTD-2132H18.3 CTD-2194M22.1 CTD-2230M5.1 CTD-2331H12.9 CTD-2358C21.2 CTD-2538G9.3 CTD-2616J11.15 CTD-3073N11.7 CTD-3216D2.4
